Organism: Canis lupus familiaris
Source: Gene Ontology annotations
Aspect: molecular function
Evidence codes: IEA electronic annotation; ISS sequence or structural similarity

Genes annotated directly (2):
- GLTP: enables, IEA
- PLEKHA8 (pleckstrin homology domain containing A8): enables, IEA; ISS

GO term: glycolipid transfer activity
Removes a glycolipid from a membrane or a monolayer lipid particle, transports it through the aqueous phase while protected in a hydrophobic pocket, and brings it to an acceptor membrane or lipid particle. A glycolipid is a compound usually containing 1-4 linked monosaccharide residues joined by a glycosyl linkage to a lipid.
Identifier: GO:0017089
Synonyms: glycolipid carrier activity
Parent terms: is a lipid transfer activity
Child terms with annotated genes: cerebroside transfer activity (1)
